complement component C4b receptor activity (GO:0001861)
Homo sapiens, miEAA, GO Annotations indirect mature

microRNAs (1):
- hsa-miR-183-5p
